Transcription factor: capg-2 (CAP-G condensin subunit)
Species: Caenorhabditis elegans
Database: TFLink, small- and large-scale evidence

Targets (105):
alg-5, algn-13, arf-6, atad-3, atg-18, atx-2, bra-1, cct-1, cdc-48.1, cdk-9, cogc-2, cpf-2, cyc-2.1, dad-1, dld-1, dnj-11, dpy-23, dvc-1, ears-2, eef-1A.1, eel-1, ekl-4, epg-7, fbxb-58, ftt-2,
gly-7, gtsf-1, hach-1, his-1, his-3, his-48, hsp-110, hsp-60, hst-2, hxk-2, idhg-1, iff-2, ima-1, ins-39, ints-4, kbp-4, klp-18, lin-53, mat-1, mig-22, mig-5, mlcd-1, mog-4, mrg-1, mrpl-39,
mrps-28, mtcu-2, mtss-1, ndk-1, nhl-2, nmad-1, npp-8, nra-2, nrde-2, par-2, pck-2, piit-1, plrg-1, prp-31, rab-18, rbg-3, rde-10, rfc-4, rnf-121, rnp-6, rpl-18A, rpl-3, rpl-35, rpl-37A, rpl-41.2,
rpl-7A, rpn-3, rps-12, rps-20, rps-27A, rps-28, rpsa-1, rtfo-1, sas-5, scc-2, sec-15, set-21, ska-3, sms-2, snf-7, spcs-2, spcs-3, spe-39, spn-4, sre-1, syd-2, tag-340, tasp-1, tba-2, tram-1,
tre-1, tub-2, vha-8, vha-9, wdr-5.2
